PMC8121977-mmc5.xlsx-Up In HSC Vs HEP-Gene
Homo sapiens, Enrichr library Rummagene signatures

Study: PMC8121977
Set type: gene sets mined from supplementary tables of open-access papers
Resource: https://rummagene.com/

Labelled up (1094):
CFL1, SLC52A1, VMP1, MAP7D1, ASAH1, HSP90AA4P, RPL36A, MAPRE1, SQSTM1, RPSA2, FEZ1, TERF2IP, ITM2B, PFN2, PLAUR, SGCE, PER2, ARL6IP5, CTSK, ASAP1, RPS25, SON, DNAJB6, HMGXB4, CTSV,
NUCLEOLIN, NFIB, CCN1, CDC42EP3, CSF1, PBX1, MAP3K8, FBLN5, ATRAID, PCOLCE, KCNK6, CLIC1, FGFR1OP2, BST1, COX7A1, SSTR2, TPTEP2-CSNK1E, ISCU, RPL18, CELF2, SBDS, LMNA, HMOX2, HSPG2, TCF21,
VASN, PMP22, RSL24D1, RPS18, RTL8B, ANGPTL1, EFEMP1, GJA4, RPL3, CRIP2, ADAM9, HLA-DQB1, RELN, NOP56, RGS5, MATN2, CERCAM, TGFB1, HLA-DRB4, DEGS1, PHF14, ID4, TSPAN3, SYTL2, FBLIM1,
H3-3A, CTSF, GGT5, DAPK3, ARMCX1, RAB28, FLNA, CNRIP1, BMP5, NTF3, CNPY4, RHOA, PPP1CB, RAB31, YWHAH, FBLN2, TYROBP, ANGPTL2, PLK3, BTG3, COL5A1, RAN, SH3BP5, RBMS3, SRI,
PLPP1, PKM, DDX17, STOM, SH3BGRL, NACA, OLFML3, SLIT3, MMP14, SRSF7, MYADM, TPM1, MYL9, RSPO3, MMP23B, GLT8D2, DPYSL2, HSP90AB3P, DENND2B, VAPA, WFDC1, CCND2, DYNLL1, CFH, ARHGEF2,
SOCS1, DSE, ARHGAP15, SRPX2, CIRBP, FTH1, CEBPB, RPS24, ELN, PCSK7, LIMA1, SDCBP, RPP25, CLDN11, DSTN, KDM6B, EIF4A2, TCEAL5, AKAP13, CRIM1, LEPROT, ANXA6, KIAA0040, PSIP1, ARPC1B,
TRIP6, PLIN3, HLA-DMA, KMT2E, DCN, EEF1D, GPX3, MARCKSL1, INMT, NUCKS1, LGALS3BP, GFPT2, ARGLU1, SSB, EIF1, SLC39A13, NOTCH1, ATP1B3, HLA-DMB, ARL13B, IFITM3, ARL6IP6, LUC7L3, GABARAPL2, FHL3,
F2R, ADAMTS13, TNFRSF11B, COL14A1, CLEC11A, RPL14, PPP1R2P1, RPS27A, NID1, SPRY4, SNCA, SRSF11, DBH, SYNJ2, SYNPO2, RCN2, NEURL1B, DUT, RPL5, RPL21, TMEM204, ADAMTS1, APOBEC3B, SLC1A5, TMBIM4,
EGFL7, BLVRA, SNTB2, TRIOBP, CLIC4, JUNB, NFKBIA, PABPC3, EIF4A1, IGFBP3, ETS1, HNRNPA1L3, GLIPR2, SUMO2, RPL4, MFGE8, NGFR, CDC42EP4, PLAGL1, CCL2, SIDT2, HSP90AB1, KIFBP, PRSS23, PLAC9,
SELENOM, RPS23, RNF150, PRKAR2B, TFPI, HEXB, HGF, TMEM100, FGL2, RACK1, EDNRB, VCAM1, TNXA, MORF4L2, ROBO1, TMEM243, RPL12, MACF1, FKBP9, ITIH5, SSR2, ENG, HNRNPDL, LTBP4, APOBEC3G,
FKBP1C, TCF25, PSAP, TRIB2, COL1A1, RAB5C, PELO, HNRNPA1L2, IMPDH2, RBM39, MYL12B, PRKAR1A, PPP1R2, FSTL1, HAS1, TNFRSF12A, SCPEP1, FGF7, LGALS3, ADGRE5, TSLP, APP, FXYD5, INAFM1, COLEC11,
SYPL1, GJA1, PLAU, LGALS1, ARHGDIB, SRPX, HNRNPH3, CAV1, TCIM, CCN2, HLX, PTGER2, TSC22D1, AMOTL1, GYPC, CXCL14, SPART, MGP, ADGRA2, NPR3, SLC2A3, SLC37A3, YWHAZ, PKIG, PDLIM4,
PTPRA, CLSTN1, HAS2, ADAMTS2, RPS13, TNS2, ZNF703, SLC25A36, PCSK5, IL6ST, AMMECR1, TOMM7, MAT2A, RPL31, CDC42SE1, SRSF10, PWWP2A, ITGA9, MLF1, COTL1, PNISR, SAMHD1, STEAP2, RPL13, GNB4,
HDAC7, LAMB1, ATP6AP2, BST2, GSTM3, CALHM2, TCEAL9, HLA-DQA2, CHST12, CPQ, ATP6V1G1, ANXA5, PRCP, EEF1A1P5, KCNE4, ADGRE2, RSRP1, MICOS10-NBL1, CD74, RGS4, STARD3NL, GYG1, ARHGAP24, NFATC1, AKAP12,
ADAMTSL3, RPL7, HAT1, MAP1B, HK1, USP11, CYBRD1, PRNP, BEX3, PRAF2, JDP2, TIMP3, TMEM50A, NPC2, SERTAD1, TP53RK, COLEC10, COL16A1, CD44, PPT1, TRIR, ARL2, RBPJ, IGF2BP2, PDE3A,
TLCD4, LTBP1, TIMP2, FOXO3, BACE2, NID2, CHIC2, CD63, FERMT2, SEPTIN7, UBE2I, IL33R, EEF2, LAPTM4A, LOXL1, ESAM, PPP1R15A, HNRNPA1, H2AZ1, HMGN2, RECK, RPS6, TSC22D3, MAPK3, ANXA2P2,
BATF3, TSPYL2, CCDC3, DDAH2, TGFB1I1, NBL1, CLDND1, BMPER, CAP1, ACTN4, UBE2Q2, CRISPLD2, PHLDB1, GPC3, UGCG, BBX, SRSF2, CCNI, VCAN, WLS, LY6E, PODN, ACTB, CALD1, GPR183,
SRGN, SEMA5A, CDC42EP5, PCGF2, TMEM185A, IFT57, NBEAL1, HSP90AA1, SEPTIN11, RPL24, GRN, FIGN, CDH19, RPL8, EIF4A3, S100A13, CXCL12, HOXB2, BGN, RPS3A, ACTR3, LUZP1, OLFML1, BEX4, MICALL2,
BMP2, TXNIP, ABI2, PNMA1, GSTP1, RCN3, HCLS1, PROS1, EID1, CITED2, LRRC17, ADD1, CHST15, LAMA2, ACTG1, FOSL1, COL12A1, RPL13A, FRMD4A, BMP10, MDK, SSBP4, RGS16, THBS2, CDC42,
PAMR1, CFD, RPL34, S100A6, PBXIP1, CSRP1, MIDEAS, DNASE1L3, MFAP4, PPP1R2B, PRKG1, CTSC, ZSCAN18, TBXA2R, CBX6, QSOX1, PPP1R14A, RND3, CD248, WSB1, CD47, CRYAB, SPRY1, LARP6, MXRA7,
CNBP, HLA-DQA1, GATA6, GSTM5, CAPN2, GNG11, PGF, TSPAN4, CRTAP, RPL10A, H3-5, CD81, CTSL, HSBP1, DENND2A, SNRPB2, PDGFRA, HNRNPK, VEGFC, PPP1R12A, ANK3, TMEM59, RPS4X, RPL36, COL4A4,
PDLIM3, B2M, RPL9, NFATC2, VIPR1, ZBTB16, NXT1, TMEM43, RPL7A, RNH1, SELENOF, BSG, LAMC1, EIF5A, IFI27L1, PPIL4, VAMP2, TAGLN, GAS6, MLXIP, EMP3, WIPF1, CALM2, PEG3, PNRC1,
COL5A2, CCDC14, FZD1, TPPP3, SNRPN, CAPZA2, ACTL6A, PTN, OGN, CCDC80, TCEAL7, TIMP1, PFN1, ARMCX2, CNTFR, TRIP10, TUBA1B, DDR2, ATF4, PRPF38B, CYBA, CCDC66, APOBEC3F, ACTA2, PTGDS,
EPS8, RPS27, MARCKS, CD164, MPZL1, PEA15, SRSF5, C7, RGCC, AMOTL2, CNN2, GSTM1, RNF145, FRZB, PLAT, RNPS1, TNXB, BAMBI, LMCD1, MINDY2, MXRA8, SLC52A2, ARPC5, ITGB1, ASPN,
ANXA2, MTCH1, PLD3, MYO10, TMED3, TWSG1, COL1A2, SRRM2, PYHIN1, PAN3, FUS, GPM6A, RPL23A, RBPMS, TANC1, POSTN, RTL8A, TRAPPC2, CHST7, RIPOR3, ANXA1, TGFBR2, COL6A3, SNRPB, RPS15,
PTPRN2, RFX2, TUBB6, ID3, CDKN1C, HLA-DRB5, GUCY1B1, ILK, SIRAL2, PROCR, LIMS1, CEBPD, GLIPR1, TMEM98, SFRP1, MYL12A, ANTXR1, TNFRSF21, CALCRL, IL1R1, EHD2, PAM, NFIA, P4HA2, ST6GAL2,
TGFBR3, PRRC2C, LAMP1, RPS7, RBMS1, SMIM3, CLTA, ISYNA1, RPL15, LIFR, PTPN1, RTN4, MAFF, CAB39L, COL6A2, BRK1, AP2M1, COXFA4L2, BNIP3L, SBF2, CH25H, TCEAL1, RAMP1, SRP14, CCT2,
DSEL, NR2F1, CALU, TLR4, GUCY1A1, ARID5B, SAMD11, PHF1, TNFRSF1A, SERPINB6, SELENOW, KCTD12, AXL, MNDA, PFDN5, TP53I13, IGFBP7, OSMR, PALLD, CAVIN3, TAX1BP3, ENDOD1, PTGIS, YPEL5, SKIL,
RFTN1, RAB8B, PHACTR2, CHSY1, CBLB, GRK5, IGFBP6, NAP1L1, P4HTM, CKB, SDC3, HNRNPA2B1, PLXDC2, TAGLN2, RAB34, UBE2D3, EPB41L2, PFKP, RPL23, SNAI2, NBDY, RPLP2, CSNK1A1, SVEP1, CTSD,
GPC6, TEAD3, NFE2L2, IFITM2, DDX24, HIF1A, FHL2, CYTH2, CSNK1E, APOBEC3D, SERPINE2, MEGF6, ARHGDIA, NTRK2, HTRA1, ADCY3, ADD3, NIBAN2, KAZN, TWIST2, TM2D1, LRAT, EFHC1, TUBA1A, UBC,
PPIA, EEF1A1, EIF3F, HIC1, VDAC2, DACT1, OAZ1, ZFP36, LHX2, SERTAD3, COL6A1, SLC75A1, PLTP, S1PR3, FGFR2, PTEN, FXYD6P3, CREB5, HMCN1, RPS3, IFITM1, MAGED2, SGCA, SLC2A14, APOBEC3H,
GMFG, TMEM255B, PRICKLE2, HSPA2, CAVIN1, MAF1, SFT2D1, LZTS2, DAAM1, MAP1LC3A, UACA, CNN3, RERG, EPAS1, GPC1, ALDH1A1, BTG1, CAV2, FBLN1, AGTR1, REXO2, KIF5B, MYH10, VCL, TNFSF12,
LRPAP1, TACC1, MSRB3, YWHAB, SPARCL1, BMPR2, GLS, PPP1R12B, HNRNPA0, CCL21, LBH, SYT1, MMP2, PTH1R, BMP1, MSC, TCF4, ST3GAL4, MASP1, MUS81, PDGFRB, DDX5, TMED2, FKBP1A, FSTL3,
MORF4L1, C1R, SKP1, ANKS1A, CST3, DRAM1, STEAP4, MOK, KLF7, MAP4, UBE2B, MZT1, ZEB2, TCEAL3, PDLIM7, SOCS3, DYNLT1, PABPC1, PPIC, ARPC2, BTF3, CCDC146, PXDN, NPM1, RBM3,
NEXN, SSPN, PRELP, NENF, GPATCH8, TUSC3, RPL26L1, TMSB4X, MED22, RELL1, PTMA, GSN, ARF1, FAM3C, PHLDA1, JUN, KLF4, CYGB, RHOC, SLC38A2, SPRED1, TMEM109, NDRG2, DKK3, SLCO3A1,
AOC3, SOX4, ECM1, MMP19, IGFBP4, SPINT2, LRRC32, C1S, DLC1, NPDC1, SMARCD3, LUM, CPE, MSN, SPTSSA, GNL1, HILPDA, RTN2, LDB2, RRAS, FAM180A, SGCD, HMGB1, RPS8, HSPB1,
RNF146, IFI27, HNRNPU, TMSB10, CREB3L1, STX12, RPL29, MYLIP, CTBP2, SPON1, LITAF, TFPI2, TMA7, GAS1, C1QTNF1, CD99, GPNMB, RAPGEF5, NRP1, NR4A1, N4BP2L2, IGFBP5, ERH, UBE2E2, JADE1,
HLA-DQB2, EFEMP2, HLA-DRB1, CNTN4, COL4A2, ZFP36L2, SPATS2L, RAB7A, FHL1, ITM2C, NR2F2, NPY1R, FCGRT, FXYD6, HMGB2, CMTM3, LIX1L, SNX3, CD59, HNRNPF, AEBP1, MYL6, DOK5, RAC1, SLC66A3,
RTL8C, SYDE1, TMEM47, P3H2, RPL32, HAND2, PCDH9, WASF2, LY96, ITGAV, YBX3, SOD3, FBN1, RGS2, SEPTIN4, TMEM165, CCND3, RPL26, LDHB, TNFAIP2, S100A10, RBP1, THBD, RPSA, CCBE1,
ACTN1, EIF1B, HLA-DRA, PLEKHO1, RPL22, EIF5AL1, PAG1, MYLK, FIBIN, ATP6V0E1, NABP1, SELENOS, FMOD, MTHFD1L, FGFR1, PIP4K2A, LSP1, HLA-DRB3, MLLT11, BTG2, PLEKHH2, VIM, SLC35F6, SRSF3, NRP2,
GADD45B, PDE1A, ADAMTSL2, S100A11, NPTN, VSIR, MRAS, TPM2, ADM, HDGFL3, TNS1, HSPB6, SGCB, SEC62, ZBTB38, TEAD4, ARF4, THY1, ARHGAP10, NDN, SPRY2, DAB2, FILIP1, ECRG4, SUB1,
ABI3BP, IRF1, DPT, ITGBL1, EVA1B, PNRC2, TPM4, GEM, PTGIR, SPARC, TNFSF12-TNFSF13, TINAGL1, SYNGR1, ACSL3, RPL36AL, IFI27L2, YWHAQ, MEF2C, ANGPTL6, METTL9, MEIS2, SCARA5, XRCC6, FILIP1L, NOP53,
NUCB1, TPI1, IER3, SMTN, EMP1, THBS1, GLIS3, SPHK1, TMED9, SLBP, ZYX, PDIA3, TMEM51, COL25A1, IQGAP1, COMMD6, USP53, YBX1, KCTD10, SERPINH1, CCDC85B, MTHFD2, LHFPL6, EIF3E, RBMX,
PDLIM1, BICC1, PPDPF, COL3A1, STING1, RPL35A, FKBP7, ISLR, COL4A1, NFASC, RPL18A, EMILIN1, TMA7B, F3, HHIP, SLC10A3, NUP93, FKBP10, SNURF
